Organism: Mus musculus
Source: Enrichr library KOMP2 Mouse Phenotypes 2022
Set type: genes associated with a phenotype
Resource: https://www.mousephenotype.org/

Genes (122):
Aars2 Acsm1 Adgb Alg1 Apbb1ip Apbb3 Asb2 Ash1l Atg4a Atg4c Atp13a5 Auh Babam1 Bach2 Bean1 Blnk Bnip1 Bod1 Bok Brcc3 Brix1 Btg1 Ccr2 Cdc42ep5 Cimip2b
Clock Cog6 Csf2rb Ctu2 Cxcr2 Cyld Dlgap2 Eddm3b Elmod1 Emc4 Erich2 Etaa1 Fancl Fbxl18 Fbxl19 Fbxo15 Fbxo24 Fbxo28 Fbxo43 Fbxw8 Fzd1 Galr1 Hectd1 Hectd4 Herc1
Herc4 Herc6 Hnrnpd Hnrnpdl Hnrnpr Hook3 Ifi44 Igflr1 Itprid1 Kcnip1 Kdm1a Kif5c Klhdc7b Krt33b Lepr Lpin3 Lta Lyn Bap1 Man2b2 Mapkapk2 Ncam2 Nexmif Nfatc2ip Nkg7
Nos3 Npsr1 Otud6a Pfkfb2 Phf21b Plaat5 Ppp1r14a Prdm2 Prkab2 Prkdc Prmt6 Rab19 Rap1gap Rasal3 Rbm11 Rbm22 Pan2 Rgs4 Rnf168 Rnf19b Rnf208 Rtraf Saxo1 Setx Sik3
Smc5 Spata16 Spns3 Stat1 Suv39h2 Tm7sf2 Tnfrsf1a Tpcn2 Tph2 Treh Tyro3 Ube2j2 Ube2z Ufc1 Usp15 Usp16 Usp26 Usp31 Usp45 Usp46 Vav2 Zswim1

Gene set: Increased Eosinophil Cell Number (MP:0005011)
